Set: RAF1
Organism: Homo sapiens
Source: Harmonizome dataset KEA Substrates of Kinases
Set type: kinase
Association: substrate-kinase associations from low-throughput or high-throughput phosphoproteomics data
Measurement: association by data aggregation
Raf-1 proto-oncogene, serine/threonine kinase. This gene is the cellular homolog of viral raf gene (v-raf). The encoded protein is a MAP kinase kinase kinase (MAP3K), which functions downstream of the Ras family of membrane associated GTPases to which it binds directly. Once activated, the cellular RAF1 protein can phosphorylate to activate the dual specificity protein kinases MEK1 and MEK2, which in turn phosphorylate to activate the serine/threonine specific protein kinases, ERK1 and ERK2. Activated ERKs are pleiotropic effectors of cell physiology and play an important role in the control of gene expression involved in the cell division cycle, apoptosis, cell differentiation and cell migration. Mutations in this gene are associated with Noonan syndrome 5 and LEOPARD syndrome 2. [provided by RefSeq, Jul 2008] (NCBI Entrez Gene Database, 5894)
Link: http://www.ncbi.nlm.nih.gov/gene/5894

Genes (19):
BAD, BRAF, CERK, ERBIN, FYN, INSR, JAK1, LCK, MAP2K1, MAP2K2, MAP4K1, MAPK1, MYC, PPP1R12A, PRKCD, RAF1, SFN, STK3, VDAC1
